HP_MYOCARDIAL_FIBROSIS
Homo sapiens, MSigDB 2026.2.Hs, Human Phenotype Ontology

Myocardial fibrosis. Myocardial fibrosis is characterized by dysregulated collagen turnover (increased synthesis predominates over unchanged or decreased degradation) and excessive diffuse collagen accumulation in the interstitial and perivascular spaces as well as by phenotypically transformed fibroblasts, termed myofibroblasts. [PMID:28157267]

Exact source: HP:0001685

Members (24):
- RPL3L (ribosomal protein L3 like)
- TNNT2 (troponin T2, cardiac type)
- KIF20A (kinesin family member 20A)
- MYL2 (myosin light chain 2)
- ACTC1 (actin alpha cardiac muscle 1)
- PPP1R13L (protein phosphatase 1 regulatory subunit 13 like)
- EMD (emerin)
- POPDC2 (popeye domain cAMP effector 2)
- MYZAP (myocardial zonula adherens protein)
- TRIM37 (tripartite motif containing 37)
- DOLK (dolichol kinase)
- TGFB3 (transforming growth factor beta 3)
- FKTN (fukutin)
- MYH7 (myosin heavy chain 7)
- ALMS1 (ALMS1 centrosome and basal body associated protein)
- FLNC (filamin C)
- SERPINE1 (serpin family E member 1)
- MYPN (myopalladin)
- LMNA (lamin A/C)
- JPH2 (junctophilin 2)
- LAMP2 (lysosome associated membrane protein 2)
- PPA2 (inorganic pyrophosphatase 2)
- TRIM63 (tripartite motif containing 63)
- TNNI3 (troponin I3, cardiac type)
